# MP_ABNORMAL_UMBILICAL_CORD_BLOOD_VESSEL_MORPHOLOGY

Organism: Mus musculus
Source: MSigDB 2026.2.Mm, Mammalian Phenotype Ontology

any structural anomaly of the three blood vessels, usually one large umbilical vein and two small umbilical arteries, buried within Wharton's jelly, that transport blood to and from the placenta, where exchange between the mother and fetus takes place; the umbilical vein carries oxygenated, nutrient-rich blood from the placenta to the fetus, and the umbilical arteries carry deoxygenated, nutrient-depleted blood from the fetus to the placenta

Members (28):
1700067K01Rik, Adcy9, Adm, Atp11a, B9d2, Bmp5, Brd2, Cdh5, Cert1, Chst11, D930028M14Rik, Dll4, Gm5544, H13, Hoxa13, Kctd10, Pam, Psph, Ramp2, Rpgrip1l, Samd1, Slc25a20, Tbx4, Tcf7l2, Traf6,
Trp53bp2, Xpnpep1, Zmynd11

Exact source: MP:0012300
